Gene list: GOBP_VASCULAR_PROCESS_IN_CIRCULATORY_SYSTEM
Species: Homo sapiens
Database: MSigDB 2026.2.Hs, GO biological process
Description: vascular process in circulatory system
Exact source: GO:0003018

Members (257):
ABCA2, ABCB1, ABCC1, ABCC2, ABCC3, ABCC4, ABCC5, ABCC8, ABCC9, ABCG2, ABL1, ACE, ACE2, ADCY6, ADM, ADORA1, ADORA2A, ADORA2B, ADRA1A, ADRA1B, ADRA1D, ADRA2A, ADRA2B, ADRA2C, ADRB1,
ADRB2, ADRB3, AGER, AGT, AGTR1, AGTR2, AKAP12, AMOT, ANGPT1, APOE, ATP1A2, ATP1A4, ATP1B2, ATP2A3, ATP2B1, ATP2B4, ATP8A1, AVP, AVPR1A, AVPR1B, AVPR2, AZU1, BCR, BDKRB2, BMP6,
BMPR2, C2CD4A, C2CD4B, CALCA, CALHM5, CASR, CAV1, CD36, CD38, CDH5, CEACAM1, CLDN5, CPS1, CRP, CTNNBIP1, DDAH1, DOCK4, DOCK5, DRD1, ECE1, EDN1, EDN2, EDN3, EDNRA, EDNRB,
EHF, F2R, F2RL1, FAAH, FABP5, FBN1, FERMT2, FGA, FGB, FGFBP3, FGG, FLVCR2, GAB1, GCLC, GCLM, GJA5, GPER1, GPR4, HRH1, HRH2, HTR1A, HTR1B, HTR1D, HTR2A, HTR2B,
HTR7, INS, INSR, ITGA1, ITGA4, ITGA9, ITGB1, ITGB1BP1, KAT2B, KCNJ8, KCNMA1, KCNMB2, KCNMB4, KEL, KLF2, KNG1, LEP, LEPR, LRP1, LRP2, LRP3, MAP2K1, MFSD2A, MIR138-1, MIR153-1,
MIR21, MIR23A, MIR92A1, MMP2, MRGPRD, MTNR1B, MYL9, MYLK, NHERF1, NOS1, NOS3, NPPA, NPPB, NPR1, OCLN, OXGR1, OXTR, P2RY1, P2RY2, PDE2A, PDE3A, PECAM1, PER2, PIK3C2A, PLEC,
PLVAP, PPARD, PRKAA1, PRKG1, PTGIR, PTPN11, PTPRJ, RAMP2, RAP1GDS1, RGS2, ROCK1, ROCK2, S100A1, SCARB1, SCPEP1, SERPINF2, SH3GL2, SLC12A2, SLC13A3, SLC15A2, SLC16A1, SLC16A12, SLC16A2, SLC16A7, SLC19A1,
SLC1A1, SLC1A2, SLC1A3, SLC1A4, SLC1A5, SLC22A1, SLC22A2, SLC22A3, SLC22A5, SLC22A8, SLC24A3, SLC27A1, SLC27A4, SLC28A2, SLC29A1, SLC29A2, SLC29A4, SLC2A1, SLC2A10, SLC2A13, SLC2A3, SLC2A4, SLC38A1, SLC38A2, SLC38A3,
SLC38A5, SLC3A2, SLC44A1, SLC4A3, SLC4A4, SLC4A8, SLC5A1, SLC5A3, SLC5A5, SLC5A6, SLC6A1, SLC6A13, SLC6A17, SLC6A20, SLC6A4, SLC6A6, SLC6A9, SLC7A1, SLC7A2, SLC7A3, SLC7A5, SLC7A8, SLC8A1, SLC8A2, SLCO1C1,
SLCO2B1, SLCO3A1, SLIT2, SMTNL1, SOD1, SOD2, SPRY1, SRC, STUB1, SVEP1, TACR1, TACR2, TBXA2R, TBXAS1, TEK, TFRC, TGFB1, TJP1, TJP2, TJP3, TNF, TRPA1, TRPM4, TRPV4, UCN,
UTS2, UTS2B, UTS2R, VEGFA, YES1, ZDHHC21, ZG16B
